# MESULERGINE

Organism: Homo sapiens
Source: Probes & Drugs

Targets (11):
- ADORA3 (adenosine A3 receptor): inhibitor
- ALDH1A1 (aldehyde dehydrogenase 1 family member A1): biochemical pActivity 4.45
- HTR1A (5-hydroxytryptamine receptor 1A): biochemical pActivity 6.8
- HTR1B (5-hydroxytryptamine receptor 1B): biochemical pActivity 4.89
- HTR2A (5-hydroxytryptamine receptor 2A): biochemical pActivity 8.55
- HTR2B (5-hydroxytryptamine receptor 2B): antagonist; biochemical pActivity 8.65; cellular pActivity 8.55
- HTR2C (5-hydroxytryptamine receptor 2C): biochemical pActivity 8.55
- HTR3A (5-hydroxytryptamine receptor 3A): biochemical pActivity 8.67
- HTR3B (5-hydroxytryptamine receptor 3B): biochemical pActivity 8.67
- HTR6 (5-hydroxytryptamine receptor 6): antagonist; biochemical pActivity 5.55; cellular pActivity 6.11
- HTR7 (5-hydroxytryptamine receptor 7): inhibitor, antagonist; biochemical pActivity 7.85; cellular pActivity 6.73
